# neutrophil degranulation

Organism: Gallus gallus
Source: Gene Ontology annotations
Aspect: biological process
Evidence codes: ISS sequence or structural similarity

The regulated exocytosis of secretory granules containing preformed mediators such as proteases, lipases, and inflammatory mediators by a neutrophil.

Genes annotated directly (1):
- VAMP7 (vesicle associated membrane protein 7): involved in, ISS PMID:14993220

Identifier: GO:0043312
Synonyms: neutrophil granule exocytosis
Parent terms: is a leukocyte degranulation; part of neutrophil activation involved in immune response; part of neutrophil mediated immunity
